SCN8A
Homo sapiens, Harmonizome dataset Pathway Commons Protein-Protein Interactions

sodium channel, voltage gated, type VIII alpha subunit. This gene encodes a member of the sodium channel alpha subunit gene family. The encoded protein forms the ion pore region of the voltage-gated sodium channel. This protein is essential for the rapid membrane depolarization that occurs during the formation of the action potential in excitable neurons. Mutations in this gene are associated with mental retardation, pancerebellar atrophy and ataxia. Alternate splicing results in multiple transcript variants.[provided by RefSeq, May 2010] (NCBI Entrez Gene Database, 6334)

Link: http://www.ncbi.nlm.nih.gov/gene/6334
Set type: interacting protein
Association: protein-protein associations from low-throughput or high-throughput protein-protein interaction data
Measurement: association by data aggregation

Genes (5):
FGF13, GNAO1, MAPK14, NEDD4, PHB1
